Organism: Homo sapiens
Source: DSigDB
Evidence: text mining of abstracts

Genes named with it (11):
- AFP (alpha fetoprotein): PMID 19818003, 23307091, 24004574, 24123097, 23139664, 24115827
- ALB (albumin): PMID 23974961, 22460571, 21376046, 25021770, 21661428, 23620466
- CD53 (CD53 molecule): PMID 20603047, 24119735, 23910494, 22573857, 23946517, 24218312
- F9 (coagulation factor IX): PMID 23974961, 22460571, 22409843, 24004574, 22099371, 22301517
- HYCC1 (hyccin PI4KA lipid kinase complex subunit 1): PMID 23463400, 24462954, 22464698, 23935314, 24756007, 23298548
- IFNA1 (interferon alpha 1): PMID 23803202, 22195605, 23286859, 21452542, 24384957, 21692935
- IFNA17 (interferon alpha 17): PMID 24868322, 23286859, 24398036, 22572521, 20586929, 23282233
- NUCB1 (nucleobindin 1): PMID 21762311, 24756007, 20888661, 21685542, 22224083
- SLC17A5 (solute carrier family 17 member 5): PMID 22462232, 22460571, 23354347, 22572521, 24019010, 22626879
- TAF8 (TATA-box binding protein associated factor 8): PMID 22152243, 24073917, 21965435, 21205143, 24372662, 24157033
- TSC1 (TSC complex subunit 1): PMID 20606499, 23569428, 22430972, 21585626, 23194375, 23988634

Compound: Entecavir
